GO term: homocarnosine synthase activity
Species: Rattus norvegicus
Database: Gene Ontology annotations
Description: Catalysis of the reaction: gamma-aminobutyric acid + L-histidine + ATP = H+ + homocarnosine + ADP + hydrogenphosphate.
Identifier: GO:0102102
Parent terms: is a acid-amino acid ligase activity
Aspect: molecular function
Evidence codes: IEA electronic annotation; ISO sequence orthology

Genes annotated directly (1):
- Carns1 (carnosine synthase 1): enables, IEA; ISO
